# ZNF610 (zinc finger protein 610)

Organism: Homo sapiens
Source: ChEA3 tissue library, urinary
Content: genes co-expressed with the factor in samples of this tissue

Co-expressed genes (300):
ZNF253 ZNF606 ZNF439 ZNF677 ZNF320 ZNF660 ZNF528 ZNF681 PCDHB13 ZNF880 ZFP14 ZNF836 ZNF83 ZNF616 ZNF559 ZNF43 ZNF558 ZNF814 MBD5 ZNF28 ZNF347 ZNF726 AC074141.3 CLHC1 KRABD5
KLHL24 ZNF69 ZNF708 ZNF329 ZNF264 GPALPP1 ZNF506 MINDY2 ZNF844 ZNF321P VMAC ZNF587 ZNF549 ZNF429 AGBL2 ZNF563 ZNF20 SFT2D2 ZNF100 ZNF568 AVL9 ZNF141 TRIM13 ZNF493 ABI2
ZNF682 ZNF90 ZNF250 ZNF562 ZNF551 UBE2W USF3 ZNF793 USP8 ZNF268 ZNF440 ZNF426 TSPYL3 HOOK3 ZNF433 BTBD7 ZNF542P ZNF26 ZNF605 ATP1A4 MSI2 PCDHGA8 TBCK SLC35A3 THAP6
ZNF615 ZNF738 C6orf163 FUT9 SCAI ZNF91 KATNBL1 ZNF577 PEX13 UBN2 RAB2B BMPR1A MPV17L ZNF611 MLANA FSIP2 MYCBPAP ZNF415 ZNF776 ZNF84 ZNF252P ZNF662 SENP7 GDAP2 N4BP2L2
ZKSCAN1 TAS2R4 ZNF626 CTD-2245F17.3 ZNF561 HERC4 ZNF674 ZNF548 RFTN2 NKTR RABGAP1L TFDP2 GK5 NPAP1 FNTA CFLAR ZNF397 KCNMB3 TMEM170A MLH3 ABHD18 AP4S1 GTF2IRD2 RC3H1 SCYL3
AK9 ZNF8 DPH6 CNEP1R1 IPO5P1 ZNF285 ZNF470 PSMD10P1 ZNF788P NEDD4 ZNF808 ZNF675 DDX6 C8orf44 CTD-2554C21.2 EFCAB5 ETFBKMT HCAR1 CYP20A1 TTC8 ZDHHC15 RSPH3 ZNF587B BAZ2B PAPOLG
ZNF492 ZNF630 RP1-217P22.2 ZNF257 C12orf76 ORC4 TMEM168 ZNF665 STRC TMEM68 HDIP1 CTC-559E9.6 FARP1 FAM9C ZNF835 TSPAN19 RUFY2 PTPN2 TOR1AIP2 RP11-255H23.2 PUS10 POGLUT1 ZNF570 EFHC1 WBP2NL
ZNF619 ZNF160 TMEM67 INO80D CATSPER2 C2orf68 RCOR3 BNIP3P28 RPL32P3 TTYH1 ZNF600 DCUN1D1 ZNF763 ZNF826P ZFP82 ZNF627 POU5F2 SPPL2A KANSL1 CDKL5 QTMAN CMTR2 ZNF799 ZNF552 ZNF765
ZNF785 ZNF891 ZNF93 CYP1A2 ICE2 MAVS WDR93 RSKR ZNF595 RP11-597D13.7 DDX50P1 DNAL1 SIDT1 ZNF431 ZMYM2 UEVLD CFAP107 ZNF273 GOSR1 ZNF441 HNRNPA1P54 AAK1 ZNF254 POU5F1B ZBTB37
ZNF33A ZNF772 GFOD2 PLEKHH1 KRR1P1 CCNT2 ZNF667 ARIH1 ATG14 LRRC74B MECOM PCDHB1 ZNF671 DBT ARL17B APPBP2 TRPM7 ZNF430 C3orf62 ZNF813 POLR2J3 NHLRC3 SAG FAM227A POC1B
RP11-124L9.1 S100PBP FAM221A NEK5 CERT1 LRRC57 ZNF124 ZKSCAN3 PINLYP RP11-386I23.1 MRTFB XIAP SLX4IP HERC2P9 GRIK2 CLN5 SNX29P2 RP11-11M20.2 USP4 KCTD18 MPLKIP ZNF846 ZBTB8B LRIG2 LRRTM2
ZNF557 FNBP1L TSEN2 ZNF514 TCF23 PUM2 MARVELD2 HYAL4 CDH8 ANGEL2 INTU ZNF487 PCMTD1 TSHZ2 INTS6 ZIK1P1 GSTO2 NAALADL2 ZNF555 PLEKHD1 PCBD2 PCDHGA6 SLC60A2 PPIP5K2 SLC25A16
